Organism: Candida tropicalis MYA-3404
Source: Gene Ontology annotations
Aspect: molecular function
Evidence codes: IEA electronic annotation

Genes annotated directly: enables, IEA (4):
ADK1, CTRG_04957, URA6, YNK1

Further genes annotated to more specific terms (7):
- ADO1 (adenosine kinase)
- CTRG_00387 (ribosylnicotinamide kinase)
- CTRG_03468 (bifunctional thymidylate/uridylate kinase)
- CTRG_04811 (putative uridine kinase)
- GUK1 (guanylate kinase)
- LIG1 (tRNA ligase)
- URK1 (uridine kinase)

GO term: nucleobase-containing compound kinase activity
Catalysis of the transfer of a phosphate group, usually from ATP or GTP, to a nucleobase, nucleoside, nucleotide or polynucleotide substrate.
Identifier: GO:0019205
Parent terms: is a kinase activity
Child terms with annotated genes: nucleoside diphosphate kinase activity (1); nucleoside kinase activity (4); deoxynucleoside phosphate kinase activity, ATP as phosphate donor (1); nucleoside monophosphate kinase activity (3); polynucleotide 5'-hydroxyl-kinase activity (1)
